Organism: Rattus norvegicus
Source: Rat Genome Database disease ontology annotations
Evidence codes: ISO sequence orthology

Genes annotated directly (1):
- Cert1 (ceramide transporter 1): ISO from OMIM; ISO from ClinVar PMID:25363768

Disease: autosomal dominant intellectual developmental disorder 34
An autosomal dominant intellectual developmental disorder that has material basis in an autosomal dominant mutation of the CERT1 gene on chromosome 5q13.3.
Identifier: DOID:0070064
Synonyms: autosomal dominant mental retardation 34; autosomal dominant non-syndromic intellectual disability 34; CERTRA syndrome; intellectual disability, autosomal dominant 34; MRD34; NEDHSF
Parent terms: is a autosomal dominant intellectual developmental disorder
